protein polyubiquitination (GO:0000209)
Mus musculus, miEAA, GO Annotations indirect mature

microRNAs (219):
mmu-let-7a-5p mmu-let-7b-5p mmu-let-7e-5p mmu-miR-10a-5p mmu-miR-10b-5p mmu-miR-1187 mmu-miR-1192 mmu-miR-1194 mmu-miR-1195 mmu-miR-1198-5p mmu-miR-1199-5p mmu-miR-122-5p mmu-miR-124-3p mmu-miR-1251-5p mmu-miR-125a-5p mmu-miR-125b-5p mmu-miR-1264-3p mmu-miR-128-3p mmu-miR-129-1-3p mmu-miR-129-2-3p mmu-miR-129-5p mmu-miR-136-5p mmu-miR-139-5p mmu-miR-143-3p mmu-miR-144-3p
mmu-miR-145a-5p mmu-miR-146a-3p mmu-miR-146a-5p mmu-miR-149-5p mmu-miR-150-5p mmu-miR-15a-5p mmu-miR-15b-5p mmu-miR-16-5p mmu-miR-17-5p mmu-miR-181a-5p mmu-miR-181b-5p mmu-miR-181c-5p mmu-miR-181d-5p mmu-miR-185-5p mmu-miR-188-3p mmu-miR-1894-5p mmu-miR-1896 mmu-miR-18a-5p mmu-miR-18b-5p mmu-miR-1904 mmu-miR-1907 mmu-miR-190a-5p mmu-miR-1912-3p mmu-miR-1930-5p mmu-miR-1941-3p
mmu-miR-1952 mmu-miR-1953 mmu-miR-1955-3p mmu-miR-1958 mmu-miR-195a-5p mmu-miR-1983 mmu-miR-19b-3p mmu-miR-200a-3p mmu-miR-200b-3p mmu-miR-200c-3p mmu-miR-203-5p mmu-miR-204-5p mmu-miR-210-3p mmu-miR-216b-5p mmu-miR-21a-5p mmu-miR-223-3p mmu-miR-224-5p mmu-miR-23a-3p mmu-miR-23b-3p mmu-miR-24-3p mmu-miR-26a-5p mmu-miR-290a-5p mmu-miR-292a-5p mmu-miR-297a-5p mmu-miR-297b-3p
mmu-miR-301b-3p mmu-miR-3057-3p mmu-miR-3064-5p mmu-miR-3065-5p mmu-miR-3070-2-3p mmu-miR-3070-3p mmu-miR-3077-3p mmu-miR-3085-3p mmu-miR-3087-3p mmu-miR-3089-5p mmu-miR-3098-3p mmu-miR-30e-5p mmu-miR-3102-3p mmu-miR-3105-3p mmu-miR-3106-5p mmu-miR-3108-5p mmu-miR-3110-5p mmu-miR-322-5p mmu-miR-323-3p mmu-miR-323-5p mmu-miR-324-3p mmu-miR-329-3p mmu-miR-335-3p mmu-miR-338-5p mmu-miR-339-5p
mmu-miR-340-5p mmu-miR-342-3p mmu-miR-342-5p mmu-miR-343 mmu-miR-344d-3p mmu-miR-344e-3p mmu-miR-346-5p mmu-miR-3470a mmu-miR-3470b mmu-miR-3471 mmu-miR-3473a mmu-miR-3473c mmu-miR-3475-3p mmu-miR-34a-5p mmu-miR-34b-5p mmu-miR-350-3p mmu-miR-351-5p mmu-miR-362-3p mmu-miR-362-5p mmu-miR-369-3p mmu-miR-374b-5p mmu-miR-374c-5p mmu-miR-376c-3p mmu-miR-377-3p mmu-miR-410-3p
mmu-miR-412-3p mmu-miR-421-3p mmu-miR-425-5p mmu-miR-429-3p mmu-miR-431-5p mmu-miR-434-3p mmu-miR-448-3p mmu-miR-449a-5p mmu-miR-450b-5p mmu-miR-452-3p mmu-miR-465a-5p mmu-miR-465b-5p mmu-miR-465c-5p mmu-miR-466a-3p mmu-miR-466a-5p mmu-miR-466b-3p mmu-miR-466c-3p mmu-miR-466d-3p mmu-miR-466d-5p mmu-miR-466e-3p mmu-miR-466e-5p mmu-miR-466f-3p mmu-miR-466g mmu-miR-466h-5p mmu-miR-466i-3p
mmu-miR-466i-5p mmu-miR-466j mmu-miR-466k mmu-miR-466l-3p mmu-miR-466l-5p mmu-miR-466m-3p mmu-miR-466m-5p mmu-miR-466n-3p mmu-miR-466n-5p mmu-miR-466o-3p mmu-miR-466p-3p mmu-miR-466p-5p mmu-miR-466q mmu-miR-467f mmu-miR-467g mmu-miR-471-3p mmu-miR-488-3p mmu-miR-493-3p mmu-miR-495-3p mmu-miR-497a-5p mmu-miR-503-5p mmu-miR-5098 mmu-miR-5101 mmu-miR-511-3p mmu-miR-5114
mmu-miR-5125 mmu-miR-5127 mmu-miR-5133 mmu-miR-532-3p mmu-miR-539-5p mmu-miR-541-5p mmu-miR-544-5p mmu-miR-546 mmu-miR-568 mmu-miR-590-3p mmu-miR-590-5p mmu-miR-615-5p mmu-miR-664-3p mmu-miR-667-3p mmu-miR-669a-5p mmu-miR-669e-5p mmu-miR-669f-3p mmu-miR-669f-5p mmu-miR-669i mmu-miR-669j mmu-miR-669l-5p mmu-miR-669m-3p mmu-miR-669m-5p mmu-miR-669p-5p mmu-miR-670-5p
mmu-miR-677-5p mmu-miR-680 mmu-miR-682 mmu-miR-686 mmu-miR-690 mmu-miR-693-3p mmu-miR-693-5p mmu-miR-696 mmu-miR-703 mmu-miR-706 mmu-miR-712-5p mmu-miR-742-3p mmu-miR-743a-3p mmu-miR-743b-3p mmu-miR-758-3p mmu-miR-7b-5p mmu-miR-881-3p mmu-miR-882 mmu-miR-9-5p
